Organism: Pseudomonas aeruginosa PAO1
Source: Gene Ontology annotations
Aspect: molecular function
Evidence codes: IBA biological aspect of ancestor

Genes annotated directly (2):
- PA3727 (hypothetical protein): enables, IBA
- PA5335 (hypothetical protein): enables, IBA

Further genes annotated to more specific terms (5):
- rnc (ribonuclease III)
- rne (ribonuclease E)
- rnhA (ribonuclease HI)
- rnhB (ribonuclease HII)
- rnpA (ribonuclease P)

GO term: RNA endonuclease activity producing 5'-phosphomonoesters, hydrolytic mechanism
Catalysis of the hydrolysis of ester linkages within ribonucleic acids by creating internal breaks to yield 5'-phosphomonoesters.
Identifier: GO:0016891
Synonyms: endoribonuclease activity, producing 5'-phosphomonoesters
Parent terms: is a RNA endonuclease activity; is a hydrolase activity, acting on ester bonds
Child terms with annotated genes: RNA-DNA hybrid ribonuclease activity (2); ribonuclease III activity (1); ribonuclease P activity (1); ribonuclease E activity (1); 3'-tRNA processing endoribonuclease activity (1)
